# Fever

Organism: Homo sapiens
Source: Harmonizome dataset HuGE Navigator Gene-Phenotype Associations
Set type: phenotype
Association: gene-phenotype associations by automated GWAS curation
Measurement: genetic association by text-mining

Elevated body temperature due to failed thermoregulation. (Human Phenotype Ontology, HP_0001945)

Genes (28):
LTA, MVK, MEFV, MDM2, CSNK1G2, IFNG, IL6, XRCC1, TNFRSF1A, IFNL3, TP53, G6PD, TGFB1, CYP3A5, SCN1A, NLRP3, IL1RN, CD209, IL10, UGT1A1, IL1B, CXCL8, TNF, SCN5A, ERCC2,
TLR4, ABCB1, MBL2
